Disease: choroid disease
Species: Danio rerio
Database: Alliance of Genome Resources disease annotations
Description: An uveal disease that is located in the choroid.
Identifier: DOID:1417
Synonyms: choroidal disease; choroid diseases
Parent terms: is a uveal disease
Child terms with annotated genes: autosomal dominant vitreoretinochoroidopathy (1); choroiditis (21); gyrate atrophy (1); Microcephaly and Chorioretinopathy (3); choroidal sclerosis (4); Choroideremia (1)
Evidence codes: IEA electronic annotation

Associated genes (52):
- adipoqa (adiponectin, C1Q and collagen domain containing, a): marker via orthology, IEA based on Adipoq (Rno)
- adipoqb (adiponectin, C1Q and collagen domain containing, b): marker via orthology, IEA based on Adipoq (Rno)
- aoc2 (amine oxidase copper containing 2): implicated via orthology, IEA based on Aoc3 (Rno)
- apcs (amyloid P component, serum): marker via orthology, IEA based on CRP (Hsa)
- bfb (complement component bfb): implicated via orthology, IEA based on CFB (Hsa)
- ccr11.1 (chemokine (C-C motif) receptor 11.1): marker via orthology, IEA based on CCR3 (Hsa)
- cfb (complement factor B): implicated via orthology, IEA based on CFB (Hsa)
- cfbl (complement factor b, like): implicated via orthology, IEA based on CFB (Hsa)
- cfh (complement factor H): implicated via orthology, IEA based on CFH (Hsa)
- cfhl1 (complement factor H like 1): implicated via orthology, IEA based on CFH (Hsa)
- cfhl2 (complement factor H like 2): implicated via orthology, IEA based on CFH (Hsa)
- crp3 (C-reactive protein 3): marker via orthology, IEA based on CRP (Hsa)
- crp4 (C-reactive protein 4): marker via orthology, IEA based on CRP (Hsa)
- crp5 (c-reactive protein, pentraxin-related 5): marker via orthology, IEA based on CRP (Hsa)
- crp6 (C-reactive protein 6): marker via orthology, IEA based on CRP (Hsa)
- crp7 (C-reactive protein 7): marker via orthology, IEA based on CRP (Hsa)
- dll4 (delta like canonical Notch ligand 4): marker via orthology, IEA based on Dll4 (Rno)
- elna (elastin a): implicated via orthology, IEA based on ELN (Hsa)
- elnb (elastin b): implicated via orthology, IEA based on ELN (Hsa)
- fgf2 (fibroblast growth factor 2): marker via orthology, IEA based on Fgf2 (Rno)
- flt1 (fms related receptor tyrosine kinase 1): implicated via orthology, IEA based on FLT1 (Hsa), Flt1 (Rno)
- hgfb (hepatocyte growth factor b): marker via orthology, IEA based on Hgf (Rno)
- hif1aa (hypoxia inducible factor 1 subunit alpha a): marker via orthology, IEA based on Hif1a (Rno)
- hif1ab (hypoxia inducible factor 1 subunit alpha b): marker via orthology, IEA based on Hif1a (Rno)
- htra1a (HtrA serine peptidase 1a): implicated via orthology, IEA based on HTRA1 (Hsa)
- htra1b (HtrA serine peptidase 1b): implicated via orthology, IEA based on HTRA1 (Hsa)
- icam3 (intercellular adhesion molecule 3): marker via orthology, IEA based on Icam1 (Rno)
- il10 (interleukin 10): implicated via orthology, IEA based on IL10 (Hsa)
- itgav (integrin subunit alpha V): implicated via orthology, IEA based on Itgav (Rno)
- kdr (kinase insert domain receptor (a type III receptor tyrosine kinase)): implicated via orthology, IEA based on KDR (Hsa), Kdr (Rno)
- lepa (leptin a): marker via orthology, IEA based on Lep (Rno)
- mhc1uba (major histocompatibility complex class I UBA): implicated via orthology, IEA based on HLA-B (Hsa)
- mhc1uma (major histocompatibility complex class I UMA): implicated via orthology, IEA based on HLA-B (Hsa)
- mhc1zba (major histocompatibility complex class I ZBA): implicated via orthology, IEA based on HLA-B (Hsa)
- mhc1zca (major histocompatibility complex class I ZCA): implicated via orthology, IEA based on HLA-B (Hsa)
- mhc1zda (major histocompatibility complex class I ZDA): implicated via orthology, IEA based on HLA-B (Hsa)
- mhc1zea (major histocompatibility complex class I ZEA): implicated via orthology, IEA based on HLA-B (Hsa)
- mhc1zfa (major histocompatibility complex class I ZFA): implicated via orthology, IEA based on HLA-B (Hsa)
- mhc1zja (major histocompatibility complex class I ZJA): implicated via orthology, IEA based on HLA-B (Hsa)
- mmp13a.1 (matrix metallopeptidase 13a, tandem duplicate 1): marker via orthology, IEA based on MMP13 (Hsa)
- mmp13b (matrix metallopeptidase 13b): marker via orthology, IEA based on MMP13 (Hsa)
- mmp2 (matrix metallopeptidase 2): implicated via orthology, IEA based on Mmp2 (Rno) | marker via orthology, IEA based on MMP2 (Hsa)
- mmp9 (matrix metallopeptidase 9): marker via orthology, IEA based on MMP9 (Hsa) | implicated via orthology, IEA based on Mmp9 (Rno)
- ptch2 (patched 2): marker via orthology, IEA based on Ptch1 (Rno)
- sco2 (synthesis of cytochrome C oxidase 2): marker via orthology, IEA based on Tymp (Rno)
- serpine1 (serpin peptidase inhibitor, clade E (nexin, plasminogen activator inhibitor type 1), member 1): implicated via orthology, IEA based on SERPINE1 (Hsa), Serpine1 (Rno)
- serpinf1 (serpin peptidase inhibitor, clade F (alpha-2 antiplasmin, pigment epithelium derived factor), member 1): implicated via orthology, IEA based on SERPINF1 (Hsa) | marker via orthology, IEA based on SERPINF1 (Hsa), Serpinf1 (Rno)
- si:cabz01093077.1 (si:cabz01093077.1): marker via orthology, IEA based on CCR3 (Hsa)
- si:ch73-208g10.1 (si:ch73-208g10.1): marker via orthology, IEA based on Icam1 (Rno)
- tymp (thymidine phosphorylase): marker via orthology, IEA based on Tymp (Rno)
- vegfaa (vascular endothelial growth factor Aa): implicated via orthology, IEA based on VEGFA (Hsa) | marker via orthology, IEA based on Vegfa (Rno)
- vegfab (vascular endothelial growth factor Ab): implicated via orthology, IEA based on VEGFA (Hsa) | marker via orthology, IEA based on Vegfa (Rno)

Further genes annotated to more specific terms (16):
gucy2f, best1, prph2a, plk4, cxcl8b.1, col2a1a, chm, tubgcp6, il6, tubgcp4, gucy2d, cxcl8a, col2a1b, cxcl8b.3, prph2b, oat
